Organism: Candidozyma auris
Source: Gene Ontology annotations
Aspect: cellular component
Evidence codes: IEA electronic annotation

Genes annotated directly (2):
- B9J08_000602: located in, IEA
- B9J08_000023: located in, IEA

GO term: multivesicular body
A type of endosome in which regions of the limiting endosomal membrane invaginate to form internal vesicles; membrane proteins that enter the internal vesicles are sequestered from the cytoplasm.
Identifier: GO:0005771
Synonyms: multivesicular endosome; MVB; MVE
Parent terms: is a late endosome
